Structure: cerebral cortex marginal zone
Species: Mus musculus
Database: Alliance of Genome Resources curated wild-type expression
Identifier: EMAPA:32713
Parent terms: part of cerebral cortex
Aspect: anatomical structure

Genes expressed here (90):
- Sncb (synuclein, beta): (TS26, immunohistochemistry) PMID:9648883
- Coro1c (coronin, actin binding protein 1C): (TS28, immunohistochemistry) PMID:15813925
- Rbfox3 (RNA binding protein, fox-1 homolog (C. elegans) 3): (TS25, immunohistochemistry) PMID:1483388
- Cux2 (cut-like homeobox 2): (TS26, RNA in situ) PMID:15238450; (TS25, RNA in situ) PMID:15238450
- Prox1 (prospero homeobox 1): (TS26, immunohistochemistry) PMID:17117441
- Neto1 (neuropilin (NRP) and tolloid (TLL)-like 1): (TS26, RNA in situ) PMID:15464227
- Arx (aristaless related homeobox): (TS26, immunohistochemistry) PMID:12379852
- Calb2 (calbindin 2): (TS26, immunohistochemistry) PMID:9831645; (TS26, immunohistochemistry) PMID:12379852; 4 more
- Calb1 (calbindin 1): (TS26, immunohistochemistry) PMID:21467208; (TS26, immunohistochemistry) PMID:12379852; 1 more
- Nr2f2 (nuclear receptor subfamily 2, group F, member 2): (TS27, immunohistochemistry) PMID:19160499
- Lrp1 (low density lipoprotein receptor-related protein 1): (TS27, immunohistochemistry) PMID:23615909
- Gpx2 (glutathione peroxidase 2): (TS25, RNA in situ) PMID:21323725; (TS26, RNA in situ) PMID:21323725
- Lhx6 (LIM homeobox protein 6): (TS26, immunohistochemistry) PMID:19037081; (TS26, immunohistochemistry) PMID:24101523; 3 more
- Map2 (microtubule-associated protein 2): (TS26, immunohistochemistry) PMID:9728912
- Mir124a-1 (microRNA 124a-1): (TS26, RNA in situ) PMID:19883498
- Cables1 (CDK5 and Abl enzyme substrate 1): (TS27, immunohistochemistry) PMID:10896159; (TS26, immunohistochemistry) PMID:10896159
- Cck (cholecystokinin): (TS27, immunohistochemistry) PMID:10920050
- Reln (reelin): (TS25, RNA in situ) PMID:9182958; (TS25, RNA in situ) PMID:22248045; 19 more
- Hdac2 (histone deacetylase 2): (TS26, immunohistochemistry) PMID:16923961
- Efna5 (ephrin A5): (TS25, RNA in situ) PMID:24707048
- Kcnk10 (potassium channel, subfamily K, member 10): (TS27, RNA in situ) PMID:23236211; (TS25, RNA in situ) PMID:23236211
- Npas1 (neuronal PAS domain protein 1): (TS26, immunohistochemistry) PMID:15635607
- Nfia (nuclear factor I/A): (TS25, immunohistochemistry) PMID:18335562
- Gad1 (glutamate decarboxylase 1): (TS25, RNA in situ) PMID:9876181; (TS25, RNA in situ) PMID:22248045; 4 more
- Dlx5 (distal-less homeobox 5): (TS26, RNA in situ) PMID:15238450
- Marcks (myristoylated alanine rich protein kinase C substrate): (TS25, immunohistochemistry) PMID:12888215
- Emx2 (empty spiracles homeobox 2): (TS26, immunohistochemistry) PMID:9831645
- Cadm1 (cell adhesion molecule 1): (TS26, immunohistochemistry) PMID:15862624
- Kcnk9 (potassium channel, subfamily K, member 9): (TS25, RNA in situ) PMID:23236211
- Mir124a-2 (microRNA 124a-2): (TS26, RNA in situ) PMID:19883498
- Myt1l (myelin transcription factor 1-like): (TS25, RNA in situ) PMID:9130664
- Ndrg2 (N-myc downstream regulated gene 2): (TS26, RNA in situ) PMID:22143493
- Dpysl5 (dihydropyrimidinase-like 5): (TS26, RNA in situ) PMID:18055048
- Slc17a7 (solute carrier family 17 (sodium-dependent inorganic phosphate cotransporter), member 7): (TS25, immunohistochemistry) PMID:17651422; (TS25, RNA in situ) PMID:17651422
- Rhou (ras homolog family member U): (TS26, RNA in situ) PMID:18055048
- Fut4 (fucosyltransferase 4): (TS26, immunohistochemistry) PMID:9174259
- Mrpl54 (mitochondrial ribosomal protein L54): (TS26, RNA in situ) PMID:18055048
- Sox4os: (TS25, RNA in situ) PMID:26802803
- Wdr45 (WD repeat domain 45): (TS25, immunohistochemistry) PMID:34799629; (TS27, immunohistochemistry) PMID:34799629
- Trp73 (transformation related protein 73): (TS26, immunohistochemistry) PMID:21467208; (TS27, RNA in situ) PMID:18448089; 2 more
- Top2b (topoisomerase (DNA) II beta): (TS26, immunohistochemistry) PMID:16923961
- Epha7 (Eph receptor A7): (TS25, RNA in situ) PMID:24707048
- Rcan2 (regulator of calcineurin 2): (TS25, immunohistochemistry) PMID:21862448
- Ntrk2 (neurotrophic tyrosine kinase, receptor, type 2): (TS28, RNA in situ) PMID:18760367
- Pou3f2 (POU domain, class 3, transcription factor 2): (TS28, immunohistochemistry) PMID:9106466; (TS27, immunohistochemistry) PMID:9106466
- Dclk1 (doublecortin-like kinase 1): (TS25, immunohistochemistry) PMID:18231966
- Map1a (microtubule-associated protein 1 A): (TS26, immunohistochemistry) PMID:20667915
- Robo1 (roundabout guidance receptor 1): (TS26, immunohistochemistry) PMID:22661412; (TS27, immunohistochemistry) PMID:22661412
- Cspg4 (chondroitin sulfate proteoglycan 4): (TS27, immunohistochemistry) PMID:11329183
- Zfp462 (zinc finger protein 462): (TS26, RNA in situ) PMID:17207666
- Gad2 (glutamic acid decarboxylase 2): (TS26, immunohistochemistry) PMID:28924206
- Nfib (nuclear factor I/B): (TS25, immunohistochemistry) PMID:18335562
- Atrx (ATRX, chromatin remodeler): (TS27, immunohistochemistry) PMID:15668733
- Slc17a6 (solute carrier family 17 (sodium-dependent inorganic phosphate cotransporter), member 6): (TS25, immunohistochemistry) PMID:17651422; (TS25, RNA in situ) PMID:17651422
- Epha5 (Eph receptor A5): (TS25, RNA in situ) PMID:9221918
- Tspan13 (tetraspanin 13): (TS26, RNA in situ) PMID:18055048
- Ndn (necdin, MAGE family member): (TS27, immunohistochemistry) PMID:14643685; (TS27, RNA in situ) PMID:14643685
- Kcnk2 (potassium channel, subfamily K, member 2): (TS27, RNA in situ) PMID:23236211
- Tubb3 (tubulin, beta 3 class III): (TS26, immunohistochemistry) PMID:10920050; (TS26, immunohistochemistry) PMID:27596508; 1 more
- Rbms1 (RNA binding motif, single stranded interacting protein 1): (TS25, immunohistochemistry) PMID:35754370
- Dlx1 (distal-less homeobox 1): (TS26, RNA in situ) PMID:9876181; (TS26, RNA in situ) PMID:15229646
- Efna2 (ephrin A2): (TS26, immunohistochemistry) PMID:28924206
- Pafah1b3 (platelet-activating factor acetylhydrolase, isoform 1b, subunit 3): (TS25, RNA in situ) PMID:22522921
- Snca (synuclein, alpha): (TS27, immunohistochemistry) PMID:19885730; (TS26, immunohistochemistry) PMID:19885730; 1 more
- Gria3 (glutamate receptor, ionotropic, AMPA3 (alpha 3)): (TS26, immunohistochemistry) PMID:15145078
- Ina (internexin neuronal intermediate filament protein, alpha): (TS27, RNA in situ) PMID:7720210
- Flrt2 (fibronectin leucine rich transmembrane protein 2): (TS25, RNA in situ) PMID:21673655
- Sema4f (sema domain, immunoglobulin domain (Ig), TM domain, and short cytoplasmic domain): (TS26, RNA in situ) PMID:21945643; (TS27, RNA in situ) PMID:21945643
- Abi2 (abl interactor 2): (TS26, immunohistochemistry) PMID:15572692
- Cdh4 (cadherin 4): (TS26, RNA in situ) PMID:9367432
- Satb1 (special AT-rich sequence binding protein 1): (TS27, immunohistochemistry) PMID:22623674
- Cntn2 (contactin 2): (TS25, immunohistochemistry) PMID:12209834
- Map3k12 (mitogen-activated protein kinase kinase kinase 12): (TS26, immunohistochemistry) PMID:12223406
- Rnf7 (ring finger protein 7): (TS27, knock-in reporter) PMID:30269386
- Dlx2 (distal-less homeobox 2): (TS27, knock-in reporter) PMID:12902388; (TS26, knock-in reporter) PMID:12902388
- Nr2f1 (nuclear receptor subfamily 2, group F, member 1): (TS27, immunohistochemistry) PMID:19160499
- Prkg1 (protein kinase, cGMP-dependent, type I): (TS25, immunohistochemistry) PMID:16154207
- Plppr1 (phospholipid phosphatase related 1): (TS26, RNA in situ) PMID:16144631
- Stam2 (signal transducing adaptor molecule (SH3 domain and ITAM motif) 2): (TS26, knock-in reporter) PMID:22143071; (TS25, knock-in reporter) PMID:22143071
- Plagl1 (pleiomorphic adenoma gene-like 1): (TS26, RNA in situ) PMID:11578877
- Tbr1 (T-box brain transcription factor 1): (TS27, immunohistochemistry) PMID:18448089
- Slc17a5 (solute carrier family 17 (anion/sugar transporter), member 5): (TS26, immunohistochemistry) PMID:16023578
- Nefl (neurofilament, light polypeptide): (TS27, RNA in situ) PMID:7720210
- Slc23a2 (solute carrier family 23 (nucleobase transporters), member 2): (TS26, immunohistochemistry) PMID:27596508
- Plp1 (proteolipid protein (myelin) 1): (TS25, immunohistochemistry) PMID:12966208
- Adam17 (a disintegrin and metallopeptidase domain 17): (TS26, immunohistochemistry) PMID:23755270
- Vamp2 (vesicle-associated membrane protein 2): (TS26, immunohistochemistry) PMID:15145078
- Mir124a-3 (microRNA 124a-3): (TS26, RNA in situ) PMID:19883498
- Pafah1b2 (platelet-activating factor acetylhydrolase, isoform 1b, subunit 2): (TS25, RNA in situ) PMID:22522921
- Gria2 (glutamate receptor, ionotropic, AMPA2 (alpha 2)): (TS26, immunohistochemistry) PMID:15145078
